IKZF2 (Homo sapiens): relations recorded in MSigDB transcription factor motif sets

IKZF2 has its expression controlled by AR; ATF2; BPTF; CDX2; CEBPD; CUX1; ELF1; ESRRA; ETS2; FOXA1; FOXA2; FOXD1; FOXD3; FOXF2; FOXL1; FOXO1; FOXO3; FOXO4; GATA1; GATA3; GATA4; HIF1A; HMGA1; IL10; IRF1.
IKZF2 has its expression controlled by IRF2; IRF8; LEF1; MAF; MAZ; MECOM; MEF2A; MEIS1; MYOD1; NF1; NFIL3; NR1H3; NR1H4; NR3C1; PAX4; PAX8; PGR; PITX2; POU1F1; POU2F1; POU6F1; REPIN1; SP1; SPI1; SRY.
IKZF2 has its expression controlled by STAT1; STAT2; STAT5A; TAL1; TCF3; TCF4; TEF; TFAP4; TGIF1; VDR; ZEB1; ZNF384.